Organism: Caenorhabditis elegans
Source: WormEnrichr library GO Biological Process 2018
Set type: genes annotated to a Gene Ontology biological process

Genes (13):
- unc-2 (Voltage-dependent calcium channel type A subunit alpha-1)
- sca-1 (Calcium-transporting ATPase)
- ncx-5 (Sodium/calcium exchanger membrane region domain-containing protein)
- trp-2 (Transient receptor ion channel domain-containing protein)
- spe-41 (Transient receptor ion channel domain-containing protein)
- pmr-1 (Calcium-transporting ATPase)
- mcu-1 (Calcium uniporter protein, mitochondrial)
- ncx-4 (Sodium/calcium exchanger membrane region domain-containing protein)
- emre-1 (Essential MCU regulator, mitochondrial)
- clhm-1 (Calcium homeostasis modulator protein)
- F22B5.10 (Calcium load-activated calcium channel homolog)
- egl-19 (Voltage-dependent L-type calcium channel subunit alpha)
- trp-1 (Transient receptor ion channel domain-containing protein;Transient-receptor-potential-like protein)

Gene list: calcium ion transmembrane transport (GO:0070588)
